Organism: Homo sapiens
Source: Harmonizome dataset GeneRIF Biological Term Annotations
Set type: biological term
Association: gene-biological term associations from literature-supported statements describing functions of genes
Measurement: association by literature curation

Genes (15):
ALB CSF3 DRD1 DRD2 GSTM1 GSTT1 HMGB1 HSD11B2 LCN2 LGALS3 MAPT MMP9 MYL2 S100B VEGFA

Set: asphyxia
